Organism: Homo sapiens
Source: Harmonizome dataset MiRTarBase microRNA Targets
Set type: microRNA
Association: target gene-microRNA associations from low-throughput or high-throughput microRNA targeting studies
Measurement: association by data aggregation

Genes (1):
- ELF5 (E74 like ETS transcription factor 5)

Set: hsa-miR-5787
microRNA 5787. microRNAs (miRNAs) are short (20-24 nt) non-coding RNAs that are involved in post-transcriptional regulation of gene expression in multicellular organisms by affecting both the stability and translation of mRNAs. miRNAs are transcribed by RNA polymerase II as part of capped and polyadenylated primary transcripts (pri-miRNAs) that can be either protein-coding or non-coding. The primary transcript is cleaved by the Drosha ribonuclease III enzyme to produce an approximately 70-nt stem-loop precursor miRNA (pre-miRNA), which is further cleaved by the cytoplasmic Dicer ribonuclease to generate the mature miRNA and antisense miRNA star (miRNA*) products. The mature miRNA is incorporated into a RNA-induced silencing complex (RISC), which recognizes target mRNAs through imperfect base pairing with the miRNA and most commonly results in translational inhibition or destabilization of the target mRNA. The RefSeq represents the predicted microRNA stem-loop. [provided by RefSeq, Sep 2009] (NCBI Entrez Gene Database, 102464817)
Link: http://mirtarbase.mbc.nctu.edu.tw/php/detail.php?mirtid=MIRT006662
